# 3,4-Dihydro-3-hydroxy-4-S-glutathionyl bromobenzene

Organism: Homo sapiens
Source: Harmonizome dataset HMDB Metabolites of Enzymes
Set type: metabolite
Association: protein-metabolite associations by manual literature curation
Measurement: association by literature curation

A peptide that has formula C16H22BrN3O7S. (Chemical Entities of Biological Interest Ontology, CHEBI_34324)

Genes (19):
- GSTA1 (glutathione S-transferase alpha 1)
- GSTA2 (glutathione S-transferase alpha 2)
- GSTA3 (glutathione S-transferase alpha 3)
- GSTA4 (glutathione S-transferase alpha 4)
- GSTA5 (glutathione S-transferase alpha 5)
- GSTK1 (glutathione S-transferase kappa 1)
- GSTM1 (glutathione S-transferase mu 1)
- GSTM2 (glutathione S-transferase mu 2)
- GSTM3 (glutathione S-transferase mu 3)
- GSTM4 (glutathione S-transferase mu 4)
- GSTM5 (glutathione S-transferase mu 5)
- GSTO1 (glutathione S-transferase omega 1)
- GSTO2 (glutathione S-transferase omega 2)
- GSTP1 (glutathione S-transferase pi 1)
- GSTT1 (glutathione S-transferase theta 1)
- GSTT2B (glutathione S-transferase theta 2B)
- MGST1 (microsomal glutathione S-transferase 1)
- MGST2 (microsomal glutathione S-transferase 2)
- MGST3 (microsomal glutathione S-transferase 3)

Link: http://www.hmdb.ca/metabolites/HMDB60381
